lin-35 (Retinoblastoma-like protein homolog lin-35) (part 1 of 3)
Caenorhabditis elegans, GTRD 18.06

Method: at least one ChIP-seq meta-cluster of the factor in the promoter, -1000 to +100 bp from the transcription start site

Bound genes (7102):
21ur-10002, 21ur-10014, 21ur-10044, 21ur-10079, 21ur-10121, 21ur-10205, 21ur-10208, 21ur-10216, 21ur-10250, 21ur-10270, 21ur-10279, 21ur-10291, 21ur-1030, 21ur-10332, 21ur-10338, 21ur-10432, 21ur-10433, 21ur-10477, 21ur-10481, 21ur-10524, 21ur-10530, 21ur-10547, 21ur-1058, 21ur-10581, 21ur-10648,
21ur-10649, 21ur-10665, 21ur-10710, 21ur-10803, 21ur-10851, 21ur-1087, 21ur-10890, 21ur-10927, 21ur-10941, 21ur-11004, 21ur-11063, 21ur-11064, 21ur-11069, 21ur-11090, 21ur-1113, 21ur-11138, 21ur-11152, 21ur-11187, 21ur-11261, 21ur-11355, 21ur-11359, 21ur-11384, 21ur-1139, 21ur-11392, 21ur-11395,
21ur-11396, 21ur-11431, 21ur-11462, 21ur-11529, 21ur-11559, 21ur-11572, 21ur-11574, 21ur-11585, 21ur-11589, 21ur-11598, 21ur-11604, 21ur-11622, 21ur-11631, 21ur-11680, 21ur-11705, 21ur-11734, 21ur-11747, 21ur-11780, 21ur-11826, 21ur-11828, 21ur-11836, 21ur-11848, 21ur-11937, 21ur-11966, 21ur-11982,
21ur-12013, 21ur-12033, 21ur-12080, 21ur-12086, 21ur-12119, 21ur-12120, 21ur-12138, 21ur-12200, 21ur-12202, 21ur-12205, 21ur-12218, 21ur-12242, 21ur-12251, 21ur-12279, 21ur-12331, 21ur-12369, 21ur-12373, 21ur-12380, 21ur-12400, 21ur-1241, 21ur-1242, 21ur-12452, 21ur-12468, 21ur-12485, 21ur-12496,
21ur-12499, 21ur-12501, 21ur-12532, 21ur-12557, 21ur-1261, 21ur-12657, 21ur-12668, 21ur-12719, 21ur-12729, 21ur-12745, 21ur-12748, 21ur-12753, 21ur-12756, 21ur-12759, 21ur-12773, 21ur-12794, 21ur-12798, 21ur-12807, 21ur-12859, 21ur-12881, 21ur-12913, 21ur-12945, 21ur-12952, 21ur-12960, 21ur-12975,
21ur-12998, 21ur-13, 21ur-13014, 21ur-13029, 21ur-13033, 21ur-13046, 21ur-13112, 21ur-13177, 21ur-13200, 21ur-13201, 21ur-13202, 21ur-13226, 21ur-13227, 21ur-13241, 21ur-13256, 21ur-13268, 21ur-13274, 21ur-13301, 21ur-13318, 21ur-13331, 21ur-13371, 21ur-13391, 21ur-13424, 21ur-13429, 21ur-13444,
21ur-13468, 21ur-13480, 21ur-13511, 21ur-13550, 21ur-1357, 21ur-13577, 21ur-1359, 21ur-13616, 21ur-13651, 21ur-13723, 21ur-13751, 21ur-13770, 21ur-138, 21ur-13802, 21ur-13808, 21ur-13817, 21ur-13866, 21ur-13894, 21ur-13946, 21ur-13979, 21ur-13981, 21ur-14023, 21ur-14025, 21ur-14027, 21ur-14033,
21ur-14129, 21ur-14191, 21ur-14207, 21ur-14251, 21ur-14295, 21ur-14312, 21ur-14318, 21ur-14436, 21ur-14482, 21ur-14492, 21ur-14503, 21ur-14513, 21ur-14516, 21ur-14557, 21ur-14570, 21ur-14590, 21ur-14646, 21ur-14659, 21ur-14678, 21ur-14704, 21ur-14718, 21ur-14724, 21ur-14797, 21ur-14804, 21ur-14806,
21ur-14810, 21ur-14870, 21ur-14906, 21ur-14944, 21ur-14951, 21ur-14981, 21ur-15008, 21ur-15024, 21ur-15028, 21ur-15030, 21ur-15059, 21ur-15061, 21ur-15062, 21ur-15064, 21ur-15099, 21ur-15174, 21ur-15210, 21ur-15257, 21ur-15276, 21ur-15293, 21ur-15295, 21ur-15409, 21ur-15414, 21ur-15419, 21ur-15445,
21ur-15447, 21ur-15452, 21ur-15474, 21ur-15491, 21ur-15522, 21ur-15544, 21ur-15547, 21ur-15588, 21ur-15640, 21ur-15670, 21ur-15674, 21ur-1572, 21ur-1581, 21ur-1645, 21ur-168, 21ur-1694, 21ur-1815, 21ur-1865, 21ur-1867, 21ur-1880, 21ur-189, 21ur-1908, 21ur-192, 21ur-1984, 21ur-2025,
21ur-2072, 21ur-2137, 21ur-220, 21ur-2216, 21ur-2237, 21ur-2239, 21ur-2296, 21ur-2298, 21ur-2361, 21ur-2376, 21ur-2427, 21ur-2459, 21ur-2462, 21ur-2469, 21ur-2480, 21ur-2485, 21ur-2513, 21ur-2599, 21ur-2635, 21ur-2670, 21ur-2674, 21ur-27, 21ur-2764, 21ur-2771, 21ur-2786,
21ur-2834, 21ur-2841, 21ur-2888, 21ur-2893, 21ur-2971, 21ur-2987, 21ur-3019, 21ur-3044, 21ur-3045, 21ur-3147, 21ur-3150, 21ur-3191, 21ur-321, 21ur-3255, 21ur-3359, 21ur-3369, 21ur-3479, 21ur-3495, 21ur-3500, 21ur-3510, 21ur-3524, 21ur-3542, 21ur-356, 21ur-3576, 21ur-3625,
21ur-3653, 21ur-3677, 21ur-3678, 21ur-3716, 21ur-3718, 21ur-3722, 21ur-3741, 21ur-3758, 21ur-3796, 21ur-381, 21ur-3824, 21ur-3838, 21ur-3853, 21ur-3901, 21ur-3962, 21ur-3995, 21ur-4044, 21ur-4073, 21ur-409, 21ur-4100, 21ur-4109, 21ur-4138, 21ur-4143, 21ur-4156, 21ur-4180,
21ur-4186, 21ur-4225, 21ur-4291, 21ur-434, 21ur-4340, 21ur-4440, 21ur-4515, 21ur-4553, 21ur-4578, 21ur-4612, 21ur-4615, 21ur-4616, 21ur-4621, 21ur-4781, 21ur-4820, 21ur-4847, 21ur-4887, 21ur-4908, 21ur-4913, 21ur-4914, 21ur-4977, 21ur-4995, 21ur-4999, 21ur-5, 21ur-5026,
21ur-5104, 21ur-5114, 21ur-5152, 21ur-5218, 21ur-5229, 21ur-5237, 21ur-5279, 21ur-5354, 21ur-5375, 21ur-5389, 21ur-5470, 21ur-5528, 21ur-5535, 21ur-5629, 21ur-563, 21ur-5640, 21ur-5716, 21ur-573, 21ur-5743, 21ur-5767, 21ur-5791, 21ur-5825, 21ur-5831, 21ur-5867, 21ur-5888,
21ur-592, 21ur-5998, 21ur-6072, 21ur-6081, 21ur-6092, 21ur-6093, 21ur-6138, 21ur-62, 21ur-6245, 21ur-6270, 21ur-6279, 21ur-6356, 21ur-6358, 21ur-6372, 21ur-6396, 21ur-6404, 21ur-6416, 21ur-6465, 21ur-6489, 21ur-6496, 21ur-6499, 21ur-6510, 21ur-6521, 21ur-6544, 21ur-6581,
21ur-6602, 21ur-6618, 21ur-6651, 21ur-6659, 21ur-6681, 21ur-6689, 21ur-6692, 21ur-6715, 21ur-6721, 21ur-673, 21ur-6736, 21ur-6749, 21ur-6793, 21ur-6829, 21ur-6862, 21ur-7009, 21ur-7052, 21ur-7094, 21ur-7109, 21ur-7143, 21ur-7173, 21ur-7182, 21ur-7201, 21ur-7216, 21ur-7265,
21ur-7304, 21ur-7330, 21ur-7377, 21ur-7402, 21ur-7484, 21ur-7586, 21ur-7600, 21ur-7680, 21ur-7683, 21ur-7722, 21ur-7725, 21ur-773, 21ur-7749, 21ur-7761, 21ur-7809, 21ur-7825, 21ur-7860, 21ur-7892, 21ur-7899, 21ur-7907, 21ur-7955, 21ur-7991, 21ur-8003, 21ur-8015, 21ur-8099,
21ur-8108, 21ur-8140, 21ur-8177, 21ur-8195, 21ur-8200, 21ur-8209, 21ur-8297, 21ur-844, 21ur-8450, 21ur-847, 21ur-8477, 21ur-8481, 21ur-8564, 21ur-8573, 21ur-8587, 21ur-8602, 21ur-8615, 21ur-8627, 21ur-863, 21ur-8641, 21ur-865, 21ur-8660, 21ur-8662, 21ur-8702, 21ur-874,
21ur-8796, 21ur-8832, 21ur-8835, 21ur-8837, 21ur-8844, 21ur-8851, 21ur-8859, 21ur-8870, 21ur-8889, 21ur-8907, 21ur-8961, 21ur-8976, 21ur-9015, 21ur-9016, 21ur-9042, 21ur-9063, 21ur-9109, 21ur-926, 21ur-9266, 21ur-9313, 21ur-9318, 21ur-9319, 21ur-932, 21ur-936, 21ur-9387,
21ur-941, 21ur-944, 21ur-9475, 21ur-9498, 21ur-9533, 21ur-9569, 21ur-9572, 21ur-9606, 21ur-9614, 21ur-9628, 21ur-9639, 21ur-9650, 21ur-97, 21ur-9710, 21ur-9750, 21ur-9766, 21ur-9818, 21ur-982, 21ur-9930, 21ur-9934, 21ur-9975, 21ur-9987, 2L52.2, 2RSSE.4, aagr-2,
aagr-3, aak-2, aakb-2, aakg-4, aakg-5, aars-1, aars-2, aat-3, aat-7, abce-1, abcf-1, abcf-2, abcf-3, abhd-11.2, abhd-12, abhd-3.2, abhd-5.1, abhd-5.2, abi-1, abl-1, abtm-1, abu-13, acaa-2, acbp-1, acdh-11,
acdh-13, acdh-3, acdh-9, ace-4, acer-1, acin-1, acl-1, acl-14, acl-2, acl-6, acl-7, acl-8, aco-1, aco-2, acox-1.1, acox-1.6, acox-3, acp-5, acs-1, acs-11, acs-12, acs-13, acs-17, acs-19, acs-2,
acs-21, acs-7, act-1, act-2, act-4, act-5, acy-1, acy-3, ada-2, adbp-2, adh-1, adk-1, adpr-1, adr-1, adss-1, adt-2, aex-4, affl-2, afmd-2, agef-1, agl-1, ags-3, agt-2, agxt-1, AH9.3,
AH9.7, aha-1, ahcy-1, ahsa-1, ain-1, aip-1, aipl-1, air-1, air-2, ajm-1, aka-1, akap-17A, akir-1, akt-2, aldo-1, alfa-1, alg-1, alg-2, alg-5, algn-10, algn-13, algn-14, algn-5, algn-6, alh-1,
alh-10, alh-12, alh-5, alh-6, alh-8, alh-9, allo-1, aly-2, aly-3, ama-1, aman-2, amph-1, amt-4, amx-3, anc-1, angl-1, ani-1, ani-3, anmt-1, anr-17, anr-20, anr-38, anr-43, anr-45, anr-58,
ant-1.1, apa-2, apb-1, apc-11, apc-2, apg-1, apm-1, apm-3, app-1, aprt-1, aps-1, aps-2, aps-3, apt-9, aptf-2, aqp-10, aqp-7, aqp-9, arf-1, arf-5, arf-6, argn-1, ari-1.1, ari-1.4, arid-1,
arl-8, arle-14, arp-1, arp-11, arrd-19, arrd-20, arrd-21, arrd-22, arrd-7, arv-1, arx-2, arx-3, arx-4, arx-5, arx-6, arx-7, asb-2, asd-1, asd-2, asg-1, asg-2, ash-2, asic-2, asna-2, asp-5,
aspm-1, atad-3, atf-4, atf-6, atf-7, atfs-1, atg-13, atg-16.1, atg-16.2, atg-18, atg-2, atg-3, atg-4.1, atg-9, atgp-1, athp-1, atl-1, atm-1, atp-1, atp-2, atp-3, atp-4, atp-5, attf-2, attf-3,
attf-5, atx-2, ave-1, avr-14, azin-1, B0019.2, B0024.11, B0034.8, B0035.15, B0035.19, B0035.3, B0041.5, B0041.8, B0041.9, B0205.1, B0205.12, B0205.15, B0205.8, B0205.9, B0207.6, B0212.3, B0212.t1, B0213.23, B0228.7, B0228.t1,
B0244.14, B0244.t1, B0244.t2, B0244.t3, B0250.15, B0250.19, B0250.5, B0261.8, B0272.3, B0280.21, B0280.22, B0280.9, B0284.3, B0285.14, B0285.17, B0285.3, B0285.t1, B0303.4, B0303.7, B0336.12, B0336.14, B0336.16, B0348.10, B0350.80, B0350.84,
B0350.t1, B0361.11, B0361.13, B0361.3, B0361.9, B0365.10, B0393.10, B0393.12, B0393.8, B0395.3, B0410.3, B0412.6, B0412.7, B0416.10, B0432.10, B0457.14, B0457.17, B0457.2, B0462.1, B0464.6, B0464.9, B0491.6, B0491.t1, B0491.t2, B0495.5,
B0495.9, B0507.3, B0511.12, B0511.17, B0513.4, B0523.6, B0524.6, B0546.4, B0547.34, B0564.2, baf-1, bag-1, bath-36, bath-38, bath-39, bath-40, bath-41, bath-42, bath-5, bbln-1, bbs-9, bca-1, bca-2, bcat-1, bcc-1,
bckd-1A, bcl-7, bcmo-2, bed-2, bet-2, bgal-1, bir-1, bir-2, bli-6, blos-4, bltp-3B, bmk-1, bmy-1, bop-1, bpl-1, bra-1, bra-2, brc-1, brc-2, brd-1, bre-2, bre-4, bre-5, brp-1, btb-14,
btb-17, btb-4, btb-9, btbd-10, btf-1, bub-1, bub-3, bud-31, C01A2.1, C01A2.4, C01B10.3, C01B10.48, C01B10.9, C01B9.5, C01C4.5, C01F6.14, C01F6.15, C01G10.10, C01G10.7, C01G10.9, C01G12.12, C01G8.1, C01G8.10, C01H6.10, C02B10.3,
C02B10.4, C02B4.3, C02B4.8, C02B4.t1, C02B4.t2, C02B8.6, C02D4.10, C02D4.8, C02D4.t1, C02D5.2, C02F12.t1, C02F4.10, C02F4.11, C02F4.9, C02F5.10, C02F5.12, C02F5.15, C03A3.2, C03A3.8, C03A3.t1, C03B1.13, C03B1.16, C03B8.3, C03C10.7, C03F11.t1,
C03H12.1, C03H5.3, C03H5.5, C03H5.6, C03H5.8, C04A11.2, C04A11.5, C04A11.7, C04A11.t1, C04A2.11, C04A2.16, C04A2.t1, C04B4.2, C04C11.16, C04C11.6, C04C11.8, C04E7.7, C04E7.t1, C04F2.t1, C04G6.11, C04G6.12, C04G6.2, C05B10.15, C05B10.18, C05B10.19,
C05C10.3, C05C10.5, C05C10.7, C05C9.10, C05D11.13, C05D2.12, C05D2.13, C05D2.16, C05E11.9, C05E7.t3, C05G6.t1, C05H8.3, C06A1.4, C06A1.9, C06A12.3, C06A5.3, C06A6.14, C06A6.2, C06A6.4, C06A6.9, C06B3.6, C06B3.7, C06B8.15, C06B8.7, C06B8.t3,
C06E4.16, C06E4.20, C06E4.4, C06E4.6, C06E4.t1, C06G1.11, C06G1.t1, C06G1.t2, C06G4.t1, C07A12.19, C07A12.9, C07A9.14, C07A9.9, C07B5.8, C07E3.15, C07E3.9, C07H6.2, C07H6.9, C08B11.13, C08B6.8, C08D8.3, C08D8.6, C08E8.12, C08E8.4, C08F11.13,
C08F8.13, C08F8.9, C08G9.9, C08H9.16, C09B7.2, C09D4.1, C09D4.4, C09E7.7, C09F5.1, C09G1.2, C09G5.7, C09G9.1, C09H10.11, C09H10.13, C09H10.20, C09H10.5, C10C6.8, C10F3.15, C10G11.6, C10G8.9, C10H11.11, C10H11.12, C11D2.4, C11E4.8, C11E4.t1,
C11G10.3, C11G10.t1, C12C8.5, C12C8.t3, C12C8.t5, C13B4.1, C13B4.5, C13B4.t1, C13C4.12, C13F10.6, C13G3.1, C13G3.6, C13G3.8, C14A11.2, C14A11.9, C14A4.6, C14B1.2, C14B1.3, C14B9.10, C14B9.14, C14B9.15, C14B9.t1, C14B9.t2, C14C10.8, C14C11.4,
C14E2.11, C14F11.14, C14F11.26, C14F11.29, C14F11.31, C14F11.t1, C14F5.10, C14F5.11, C15A11.7, C15C6.3, C15C6.5, C15C6.6, C15C6.t1, C15C7.12, C15C8.11, C15C8.4, C15C8.5, C15F1.14, C15F1.15, C15H11.11, C15H7.6, C16A11.2, C16A3.11, C16A3.6, C16B8.3,
C16B8.t1, C16B8.t2, C16B8.t3, C16C10.4, C16C2.10, C16C2.7, C16C2.8, C16C2.9, C16C4.18, C16C8.t1, C16C8.t2, C16D9.10, C16D9.11, C16D9.12, C16D9.13, C16D9.t2, C16H3.3, C16H3.6, C16H3.7, C16H3.t1, C17C3.22, C17C3.23, C17D12.15, C17D12.5, C17D12.8,
C17D12.t1, C17D12.t2, C17D12.t3, C17E7.12, C17E7.4, C17F4.7, C17G1.11, C17G1.9, C17G10.14, C17H11.2, C17H11.6, C17H12.10, C17H12.2, C17H12.31, C17H12.32, C17H12.35, C18A11.13, C18A11.t1, C18A11.t2, C18A3.12, C18A3.14, C18B12.4, C18B12.9, C18B2.4, C18C4.17,
C18D11.3, C18D4.6, C18E3.3, C18E9.5, C18E9.9, C18F10.7, C18F3.11, C18H7.16, C18H9.5, C23G10.1, C23G10.11, C23G10.7, C23H4.10, C23H4.11, C24A11.13, C24B9.3, C24D10.4, C24D10.47, C24D10.6, C24F3.2, C24F3.7, C24G6.10, C24G6.12, C24G6.8, C24H10.4,
C24H11.13, C24H11.2, C24H11.t1, C24H12.4, C25A1.1, C25A1.15, C25A1.16, C25A11.2, C25D7.18, C25F6.1, C25F6.10, C25F6.11, C25F6.12, C25F6.15, C25F9.10, C25F9.5, C25F9.6, C25G4.16, C26B2.12, C26B2.7, C26C6.12, C26C6.13, C26C6.14, C26D10.3, C26D10.4,
C26E6.16, C26F1.13, C26F1.14, C26F1.3, C27A12.12, C27A12.4, C27A12.t1, C27A2.10, C27A2.t1, C27C12.1, C27C12.4, C27D6.14, C27F2.10, C27F2.9, C27H5.9, C27H6.5, C28A5.10, C28A5.11, C28A5.12, C28A5.7, C28A5.t1, C28A5.t2, C28A5.t3, C28G1.10, C28G1.2,
C28G1.8, C28G1.9, C28G1.t1, C28G1.t3, C29A12.1, C29E4.11, C29E4.12, C29E4.13, C29E4.15, C29E6.9, C29F3.7, C29F7.2, C29F7.3, C29F7.t2, C29F7.t3, C30B5.2, C30C11.14, C30E1.9, C30E1.t1, C30F12.2, C30F12.4, C30F12.5, C30G12.9, C30G4.4, C30H6.9,
C31E10.5, C31E10.6, C31H1.2, C31H5.4, C32A3.7, C32B5.15, C32B5.18, C32B5.7, C32D5.11, C32D5.16, C32D5.19, C32D5.8, C32E12.4, C32F10.8, C33A11.2, C33A12.19, C33A12.3, C33A12.4, C33B4.4, C33C12.1, C33E10.9, C33G3.12, C33G3.4, C33G3.t2, C34B4.2,
C34B4.5, C34B7.1, C34C12.2, C34C12.7, C34C12.8, C34C12.9, C34D1.4, C34D10.1, C34D10.4, C34D4.4, C34E10.10, C34F6.18, C34F6.7, C34G6.12, C34G6.13, C35B1.2, C35B1.5, C35B8.3, C35D10.18, C35D10.19, C35E7.4, C35E7.t1, C36A4.12, C36A4.4, C36B1.16,
C36B7.6, C36E6.2, C36E8.11, C37A2.8, C37A2.t1, C37A5.12, C37A5.3, C37A5.7, C37C3.16, C37C3.2, C37C3.9, C37H5.13, C37H5.15, C37H5.16, C37H5.5, C38C6.9, C38C6.t1, C39D10.1, C39D10.14, C39D10.t1, C39E9.12, C39E9.17, C39E9.8, C39F7.5, C39F7.7,
C39H7.4, C40C9.6, C40C9.8, C40C9.t1, C40H1.11, C40H1.7, C40H5.13, C40H5.t1, C41C4.11, C41C4.14, C41C4.9, C41D11.3, C42C1.12, C42D4.13, C42D4.17, C42D4.18, C42D8.1, C42D8.14, C42D8.t1, C43G2.25, C43G2.26, C43G2.30, C43G2.t1, C44B7.11, C44B7.15,
C44B7.17, C44C1.6, C44C11.6, C44E12.1, C45B11.8, C45B11.9, C45B2.3, C45B2.6, C45E1.6, C45E1.9, C45G9.11, C45G9.2, C46C11.5, C46C2.12, C46C2.2, C46C2.8, C46F11.4, C46F11.7, C46F11.8, C46G7.1, C47C12.8, C47D12.2, C47E12.2, C47E8.11, C47E8.4,
C47E8.t1, C47G2.3, C47G2.4, C47G2.6, C48B6.10, C48B6.13, C48B6.2, C48C5.6, C48C5.t1, C48C5.t2, C48C5.t3, C48E7.1, C49A1.10, C49A9.10, C49C3.15, C49C3.6, C49C8.2, C49F5.6, C49F8.10, C49H3.14, C49H3.15, C49H3.3, C50B6.3, C50B8.4, C50B8.7,
C50E3.5, C50F4.4, C50F4.6, C51E3.10, C51F7.3, C51F7.4, C52B11.5, C52B9.15, C52B9.16, C52B9.4, C52E12.t1, C52E2.2, C52E2.4, C52E2.5, C52E4.14, C52E4.7, C52E4.8, C52G5.t1, C53A5.13, C53A5.18, C53B4.3, C53B7.8, C53C11.7, C53C7.6, C53C7.t1,
C53C7.t2, C53C7.t3, C53H9.2, C53H9.3, C54C6.9, C54D10.10, C54E4.10, C54E4.5, C54G10.1, C54G10.5, C54G4.16, C54G4.7, C54H2.10, C55A6.1, C55A6.10, C55A6.12, C55B6.1, C55B6.6, C55B7.11, C56A3.4, C56A3.5, C56C10.15, C56E10.3, C56E6.2, C56G7.4,
cab-1, cacn-1, cah-1, cah-3, calf-1, calm-1, calu-1, calu-2, cap-1, cap-2, capg-1, capg-2, car-1, cars-1, cars-2, cas-1, cash-1, catp-1, catp-6, catp-7, cav-1, cav-2, cbd-1, cbl-1, cbp-1,
cbpl-1, CC8.2, ccar-1, ccch-1, ccch-3, cccp-1, ccdc-12, ccdc-47, ccf-1, cchl-1, ccm-3, ccnk-1, ccr-4, cct-1, cct-2, cct-3, cct-4, cct-5, cct-6, cct-7, cct-8, ccz-1, CD4.11, cdc-14, cdc-37,
cdc-42, cdc-48.1, cdc-48.2, cdc-6, cdc-7, cdc-73, cdd-1, cdf-1, cdgs-1, cdk-1, cdk-11.1, cdk-11.2, cdk-12, cdk-2, cdk-4, cdk-5, cdk-7, cdk-8, cdk-9, cdkr-3, cdl-1, cdo-1, cdr-4, cdt-1, cdt-2,
cebp-1, cebp-2, cec-3, cec-4, cec-5, cec-8, ced-10, ced-11, ced-12, ced-5, ced-7, cee-1, ceh-100, ceh-2, ceh-20, ceh-38, ceh-39, ceh-43, ceh-74, ceh-83, ceh-89, ceh-92, ceh-93, ceh-99, cel-1,
cep-1, cept-1, cept-2, cerk-1, cert-1, cest-10, cest-24, cest-3, cest-4, cest-5.1, cey-1, cey-2, cey-3, cey-4, cfim-1, cfim-2, cgh-1, cgp-1, cgt-3, chaf-1, chaf-2, chat-1, chc-1, chch-3, chd-1,
chd-7, che-10, chil-24, chin-1, chk-1, chmp-7, chp-1, chpf-1, chs-1, chst-1, cht-6, chup-1, ciao-1, ciao-2B, cic-1, cids-1, cids-2, cin-4, cisd-1, cisd-3.1, cisd-3.2, cit-1.1, cit-1.2, citk-1, citk-2,
ckb-1, ckb-4, ckc-1, cki-2, cku-80, cla-1, clc-15, clc-23, clec-104, clec-115, clec-126, clec-140, clec-143, clec-150, clec-196, clec-205, clec-218, clec-23, clec-49, clec-53, clec-57, clec-72, clec-76, clec-78, clec-87,
clec-89, clh-5, clic-1, clip-1, cln-3.3, clp-2, clp-4, clpf-1, clpp-1, cls-2, cls-3, clsp-1, clu-1, cmk-1, cmt-1, cmtr-1, cmtr-2, cnb-1, cnep-1, cnk-1, cnnm-2, cnt-1, cnx-1, coa-3, coa-4,
coa-5, coa-7, coel-1, cogc-2, cogc-4, cogc-6, cogc-8, coh-1, coh-3, coh-4, col-101, col-103, col-117, col-144, col-147, col-157, col-166, col-185, col-2, col-3, col-38, col-42, col-62, col-63, col-71,
col-72, col-8, col-95, com-1, comt-2, copa-1, copb-2, copd-1, cope-1, copg-1, copz-1, coq-1, coq-3, coq-5, cor-1, cox-10, cox-11, cox-14, cox-4, cox-5A, cox-5B, cox-6A, cox-6B, cox-6C, cox-7C,
cpf-1, cpf-2, cpg-1, cpg-2, cpg-8, cpi-2, cpn-3, cpna-3, cpr-3, cpr-4, cpr-6, cpr-9, cpsf-1, cpsf-2, cpt-2, cpt-4, cpz-1, cpz-2, cra-1, crh-1, crh-2, cri-3, crld-1, crn-1, crn-7,
crt-1, csa-1, csb-1, csc-1, csn-1, csn-5, csnk-1, ctc-3, cTel55X.1, ctf-4, ctf-8, ctg-1, ctnb-1, ctns-1, ctr-9, cts-1, cua-1, cuc-1, cul-1, cul-2, cul-3, cul-4, cup-14, cup-15, cup-2,
cup-5, cus-2, cutl-23, cwc-15, cwf-19L1, cwf-19L2, cyb-1, cyb-2.2, cyb-3, cyc-1, cyc-2.1, cye-1, cyk-3, cyk-4, cyk-7, cyl-1, cyn-1, cyn-10, cyn-11, cyn-12, cyn-15, cyn-3, cyn-4, cyn-7, cyn-8,
cyp-13A2, cyp-13A5, cyp-13A8, cyp-13B1, cyp-25A2, cyp-25A4, cyp-29A2, cyp-29A4, cyp-31A1, cyp-33A1, cyp-33C2, cyp-33C4, cyp-33C5, cyp-33C6, cyp-33C7, cyp-33C8, cyp-33E2, cyp-33E3, cyp-34A8, cyp-37A1, cyp-37B1, cyp-43A1, cysl-3, czw-1, D1005.10,
D1005.4, D1007.15, D1007.20, D1007.22, D1007.3, D1009.7, D1009.t1, D1022.4, D1037.1, D1046.11, D1046.16, D1046.2, D1046.6, D1046.t1, D1053.2, D1054.1, D1065.6, D1065.7, D1065.8, D1069.3, D1073.2, D1073.3, D1086.3, D1086.8, D2005.4,
D2021.5, D2021.6, D2023.1, D2023.12, D2023.16, D2023.6, D2024.15, D2024.4, D2030.11, D2030.2, D2030.8, D2089.8, D2092.13, D2096.14, D2096.5, D2096.7, daao-1, dad-1, daf-10, daf-15, daf-16, daf-18, daf-19, daf-22, daf-3,
daf-31, daf-41, dagl-2, dao-5, dap-1, dars-1, daz-1, dbd-14, dbt-1, dcaf-1, dcaf-13, dcap-1, dcap-2, dcn-1, dcp-66, dcr-1, dct-16, dct-18, ddb-1, ddi-1, ddo-2, ddp-1, ddx-15, ddx-17, ddx-19,
ddx-23, ddx-46, decr-1.1, denn-4, dgat-2, dgn-1, DH11.2, dhc-1, dhfr-1, dhhc-1, dhhc-10, dhhc-11, dhhc-14, dhhc-2, dhhc-4, dhhc-7, dhhc-9, dhp-1, dhrs-4, dhs-1, dhs-11, dhs-13, dhs-14, dhs-2, dhs-21,
dhs-25, dhs-28, dhs-3, dhs-8, dhs-9, dib-1, did-2, dif-1, din-1, dis-3, disl-2, dkc-1, DL2.2, dlat-1, dlat-2, dlc-1, dld-1, dlg-1, dlhd-1, dli-1, dlk-1, dlst-1, dna-2, dnbp-1, dnc-1,
dnc-2, dnc-3, dnc-4, dnj-1, dnj-10, dnj-11, dnj-12, dnj-13, dnj-14, dnj-15, dnj-16, dnj-19, dnj-20, dnj-22, dnj-23, dnj-25, dnj-28, dnj-29, dnj-5, dnj-7, dnj-8, dnj-9, dnpp-1, dnsn-1, dock-11,
dog-1, dohh-1, dot-1.1, dpf-3, dpff-1, dph-2, dph-3, dpl-1, dpm-3, dpsm-1, dpy-18, dpy-22, dpy-23, dpy-26, dpy-27, dpy-30, drap-1, drh-1, drh-2, drh-3, drp-1, drr-1, drr-2, dscc-1, dsh-1,
dsh-2, duo-1, duo-3, dus-2, dut-1, duxl-1, dvc-1, dxbp-1, DY3.11, DY3.12, DY3.8, dyf-1, dyf-2, dyf-3, dyn-1, dys-1, E01A2.9, E01B7.2, E01G4.3, E01G4.7, E01H11.t1, E02C12.12, E02C12.16, E02C12.8, E02D9.1,
E02H1.1, E02H4.5, E02H4.7, E03E2.2, E03E2.t1, E03E2.t3, E03H4.8, E03H4.9, E04F6.17, E04F6.6, eaf-1, ears-2, eas-1, eat-16, eat-6, ech-2, ech-3, ech-4, ech-5, ech-6, eco-1, ecps-1, ect-2, edc-4, eea-1,
eef-1A.1, eef-1A.2, eef-1B.1, eef-1B.2, eef-1G, eef-2, eel-1, eelo-1, eelo-2, efhd-1, efk-1, efl-1, efr-3, eftu-2, EGAP1.1, EGAP9.4, egg-1, egg-3, egg-4, egg-5, egl-10, egl-21, egl-30, egl-4, egl-45,
egli-1, ego-1, ego-2, egrh-2, ehbp-1, ehs-1, eif-1, eif-1.A, eif-2A, eif-2Balpha, eif-2Bbeta, eif-2Bdelta, eif-2Bepsilon, eif-2beta, eif-2Bgamma, eif-2D, eif-2gamma, eif-3.B, eif-3.C, eif-3.D, eif-3.E, eif-3.G, eif-3.H, eif-3.I, eif-3.J,
eif-4A3, eif-6, ekl-1, ekl-4, ekl-5, ekl-6, elb-1, elks-1, elmd-1, elo-6, elo-9, elof-1, elpc-4, elt-2, emb-1, emb-27, emb-4, emb-5, emc-6, emr-1, enee-1, enol-1, enpl-1, enri-1, ent-6,
enu-3.1, enu-3.2, enu-3.3, eor-1, eor-2, epc-1, epg-2, epg-4, epg-5, epg-6, epg-7, epg-8, ephx-1, epic-1, epn-1, ept-1, erd-2.2, erfa-1, erfa-3, ergi-3, erh-1, eri-12, eri-3, eri-5, erl-1,
erm-1, ero-1, erp-44.1, ess-2, etfr-1, ethe-1, ets-4, ets-6, evl-14, evl-18, exc-15, exo-3, exoc-7, exoc-8, exos-2, exos-3, exos-4.1, exos-7, exos-8, exos-9, F01D4.5, F01D5.12, F01E11.8, F01G12.15, F01G12.t1,
F01G4.4, F01G4.6, F02C12.3, F02D10.11, F02D10.12, F02D10.14, F02D10.t2, F02E9.1, F02E9.3, F02E9.5, F02H6.72, F02H6.t1, F07A11.10, F07A11.15, F07A11.9, F07C3.14, F07E5.5, F07F6.2, F07F6.8, F07H5.4, F07H5.5, F08A7.1, F08B4.3, F08B6.1, F08B6.6,
F08D12.12, F08F1.t1, F08F3.10, F08F3.12, F08F3.4, F08F3.8, F08F8.10, F08G12.3, F08G2.10, F08G2.13, F08G2.14, F08G2.16, F08G2.4, F08G2.5, F08G5.15, F08G5.18, F08G5.21, F08G5.3, F08G5.t1, F08G5.t2, F08G5.t3, F08H9.11, F08H9.2, F09A5.10, F09A5.11,
F09A5.3, F09B12.5, F09B9.7, F09B9.8, F09B9.t1, F09C3.7, F09C8.1, F09C8.2, F09E10.10, F09E10.14, F09E5.11, F09E5.18, F09E5.22, F09E5.3, F09E5.9, F09F7.6, F09G2.14, F09G2.2, F09G8.7, F10C1.16, F10C1.17, F10C1.18, F10C1.t1, F10C1.t2, F10C2.12,
F10D11.2, F10D7.5, F10E7.5, F10E9.11, F10E9.3, F10E9.4, F10E9.5, F10E9.7, F10F2.12, F10G7.5, F10G7.9, F10G8.11, F10G8.12, F11A1.t1, F11A1.t2, F11A10.6, F11A10.9, F11A6.15, F11A6.3, F11C1.1, F11C1.11, F11C1.16, F11C1.7, F11C3.1, F11E6.21,
F11H8.6, F11H8.8, F11H8.t1, F12A10.1, F12A10.8, F12D9.13, F12D9.18, F12D9.2, F12D9.5, F12D9.7, F12D9.t1, F12D9.t2, F12D9.t3, F12D9.t4, F12D9.t6, F12F6.11, F12F6.13, F12F6.14, F12F6.17, F12F6.8, F13A7.11, F13A7.14, F13B12.1, F13C5.1, F13C5.2,
F13D11.13, F13D11.9, F13D12.11, F13D12.5, F13E6.1, F13G11.145, F13G3.10, F13G3.6, F13G3.7, F13H10.11, F13H10.3, F13H10.6, F13H10.8, F13H6.15, F13H6.18, F13H8.11, F13H8.13, F13H8.14, F13H8.2, F14B4.4, F14B4.t1, F14B4.t2, F14B6.6, F14B6.t2, F14B8.6,
F14B8.t1, F14D12.10, F14E5.2, F14E5.7, F14E5.8, F14F7.6, F14F7.t1, F14H3.6, F14H8.10, F14H8.t1, F15A4.2, F15B9.14, F15B9.t1, F15D3.t1, F15E6.3, F15G9.8, F15G9.t1, F15G9.t2, F15H9.t1, F16A11.13, F16A11.5, F16A11.6, F16A11.7, F16B12.6, F16B4.4,
F16F9.4, F16G10.6, F17A2.t1, F17A9.4, F17C11.12, F17C11.20, F17C11.24, F17C11.4, F17C8.12, F17C8.8, F17E5.2, F17E5.4, F17H10.1, F17H10.2, F17H10.8, F17H10.t1, F18A1.7, F18A11.3, F18C5.13, F18C5.14, F18C5.t1, F18E3.13, F18G5.6, F18H3.1, F19B10.1
